Organism: Homo sapiens
Source: Enrichr library PFOCR Pathways 2023
Set type: genes read from a pathway figure of a published paper
Resource: https://pfocr.wikipathways.org/

Genes (15):
- RUNX2 (RUNX family transcription factor 2)
- LMX1B (LIM homeobox transcription factor 1 beta)
- DMRT3 (doublesex and mab-3 related transcription factor 3)
- ERG (ETS transcription factor ERG)
- FOXB1 (forkhead box B1)
- VSX2 (visual system homeobox 2)
- DLX1 (distal-less homeobox 1)
- ARX (aristaless related homeobox)
- GSK3B (glycogen synthase kinase 3 beta)
- SOX30 (SRY-box transcription factor 30)
- NKX2-1 (NK2 homeobox 1)
- TLX1 (T cell leukemia homeobox 1)
- GATA3 (GATA binding protein 3)
- LEF1 (lymphoid enhancer binding factor 1)
- IRX6 (iroquois homeobox 6)

Gene set: PMC6879750 F5
Study: PMC6879750
